# nuclear migration along microtubule

Organism: Mus musculus
Source: Gene Ontology annotations
Aspect: biological process
Evidence codes: IBA biological aspect of ancestor

The directed movement of the nucleus along microtubules within the cell, mediated by motor proteins.

Genes annotated directly: involved in, IBA (4):
- Dctn2 (dynactin 2)
- Actr1b (ARP1 actin-related protein 1B, centractin beta)
- Tmem201 (transmembrane protein 201)
- Actr1a (ARP1 actin-related protein 1A, centractin alpha)

Further genes annotated to more specific terms (3):
- Sun1 (Sad1 and UNC84 domain containing 1)
- Sun2 (Sad1 and UNC84 domain containing 2)
- Syne2 (spectrin repeat containing, nuclear envelope 2)

Identifier: GO:0030473
Synonyms: microtubule cytoskeleton-dependent nuclear positioning; microtubule cytoskeleton-dependent nucleus positioning; microtubule-dependent nuclear positioning; microtubule-dependent nucleus positioning; microtubule-mediated nuclear migration; nuclear migration, microtubule-mediated
Parent terms: is a nuclear migration; is a organelle transport along microtubule
Child terms with annotated genes: nucleokinesis involved in cell motility in cerebral cortex radial glia guided migration (3)
